abnormal renal glomerulus morphology
Rattus norvegicus, Rat Genome Database, Mammalian Phenotype annotations

any structural anomaly of the tuft formed of capillary loops and mesangium at the beginning of each nephretic tubule in the kidney that normally function as a filtration unit

Identifier: MP:0005325
Synonyms: abnormal glomerular tuft morphology; abnormal glomeruli morphology; abnormal kidney glomerulus morphology; abnormal malpighian glomerulus morphology; abnormal malpighian tuft morphology
Parent terms: is a abnormal renal corpuscle morphology
Child terms with annotated genes: cortical renal glomerulopathies (6); renal glomerulus hypertrophy (1); abnormal glomerular mesangium morphology (2); renal glomerulus atrophy (1); renal glomerulus fibrosis (3); abnormal glomerular filtration barrier morphology (1); renal glomerular protein deposits (1)

Genes whose perturbation gives this phenotype (4):
- Add3 (adducin 3): PMID:32029431
- Col4a5 (collagen type IV alpha 5 chain): PMID:34675305
- Ctns (cystinosin, lysosomal cystine transporter): PMID:35695380
- P2ry2 (purinergic receptor P2Y2): PMID:19155635

Further genes annotated to more specific terms (8):
- C5 (complement C5)
- Ednra (endothelin receptor type A)
- Gla (galactosidase, alpha)
- Lepr (leptin receptor)
- Mmp2 (matrix metallopeptidase 2)
- Shc1 (SHC adaptor protein 1)
- Sod3 (superoxide dismutase 3)
- Trpc6 (transient receptor potential cation channel, subfamily C, member 6)
